microRNA set: CTD-2050B12.2
Species: Homo sapiens
Database: miEAA, NPInter mature

microRNAs (1):
hsa-miR-106a-3p
